# CCUUGCA

Organism: Homo sapiens
Source: miEAA, miRBase Seed family mature

microRNAs (1):
hsa-miR-6841-3p
